regulation of calcium ion transmembrane transport (GO:1903169)
Homo sapiens, miEAA, GO Annotations indirect mature

microRNAs (1):
- hsa-miR-335-5p
